Organism: Homo sapiens
Source: miEAA, NPInter mature

microRNAs (28):
hsa-miR-513b-5p, hsa-miR-600, hsa-miR-516b-3p, hsa-miR-373-3p, hsa-miR-410-3p, hsa-miR-1236-3p, hsa-miR-136-3p, hsa-miR-4275, hsa-miR-300, hsa-miR-3158-3p, hsa-miR-548c-3p, hsa-miR-365a-3p, hsa-miR-377-3p, hsa-miR-660-5p, hsa-miR-18b-3p, hsa-miR-516a-3p, hsa-miR-499a-3p, hsa-miR-3156-5p, hsa-miR-381-3p, hsa-miR-3127-5p, hsa-miR-331-3p, hsa-miR-568, hsa-miR-342-3p, hsa-miR-4283, hsa-miR-130a-3p,
hsa-miR-3074-3p, hsa-miR-141-3p, hsa-miR-4282

microRNA set: TFCP2
